# hepatitis b, chronic

Organism: Homo sapiens
Source: Harmonizome dataset GAD Gene-Disease Associations
Set type: disease
Association: gene-disease associations curated from genetic association studies
Measurement: genetic association by data aggregation from genome-wide association and other genetic association studies

Genes (65):
- ADAR (adenosine deaminase RNA specific)
- CCL2 (C-C motif chemokine ligand 2)
- CCL5 (C-C motif chemokine ligand 5)
- CCR5 (C-C motif chemokine receptor 5)
- CIITA (class II major histocompatibility complex transactivator)
- CTLA4 (cytotoxic T-lymphocyte associated protein 4)
- CXCL10 (C-X-C motif chemokine ligand 10)
- CYP3A5 (cytochrome P450 family 3 subfamily A member 5)
- EIF2S1 (eukaryotic translation initiation factor 2 subunit alpha)
- ESR1 (estrogen receptor 1)
- HFE (homeostatic iron regulator)
- HLA-A (major histocompatibility complex, class I, A)
- HLA-B (major histocompatibility complex, class I, B)
- HLA-C (major histocompatibility complex, class I, C)
- HLA-DPA1 (major histocompatibility complex, class II, DP alpha 1)
- HLA-DPB1 (major histocompatibility complex, class II, DP beta 1)
- HLA-DQA1 (major histocompatibility complex, class II, DQ alpha 1)
- HLA-DQB1 (major histocompatibility complex, class II, DQ beta 1)
- HLA-DQB2 (major histocompatibility complex, class II, DQ beta 2)
- HLA-DRB1 (major histocompatibility complex, class II, DR beta 1)
- IFNAR1 (interferon alpha and beta receptor subunit 1)
- IFNAR2 (interferon alpha and beta receptor subunit 2)
- IFNG (interferon gamma)
- IFNGR1 (interferon gamma receptor 1)
- IL10 (interleukin 10)
- IL10RB (interleukin 10 receptor subunit beta)
- IL18 (interleukin 18)
- IL19 (interleukin 19)
- IL1B (interleukin 1 beta)
- IL1RN (interleukin 1 receptor antagonist)
- IL20 (interleukin 20)
- IL6 (interleukin 6)
- JAK1 (Janus kinase 1)
- KIR2DL1 (killer cell immunoglobulin like receptor, two Ig domains and long cytoplasmic tail 1)
- KIR2DL2 (killer cell immunoglobulin like receptor, two Ig domains and long cytoplasmic tail 2)
- KIR2DL3 (killer cell immunoglobulin like receptor, two Ig domains and long cytoplasmic tail 3)
- KIR2DL4 (killer cell immunoglobulin like receptor, two Ig domains and long cytoplasmic tail 4)
- KIR2DL5A (killer cell immunoglobulin like receptor, two Ig domains and long cytoplasmic tail 5A)
- KIR2DP1 (killer cell immunoglobulin like receptor, two Ig domains pseudogene 1)
- KIR2DS1 (killer cell immunoglobulin like receptor, two Ig domains and short cytoplasmic tail 1)
- KIR2DS2 (killer cell immunoglobulin like receptor, two Ig domains and short cytoplasmic tail 2)
- KIR2DS3 (killer cell immunoglobulin like receptor, two Ig domains and short cytoplasmic tail 3)
- KIR2DS4 (killer cell immunoglobulin like receptor, two Ig domains and short cytoplasmic tail 4 (gene/pseudogene))
- KIR2DS5 (killer cell immunoglobulin like receptor, two Ig domains and short cytoplasmic tail 5)
- KIR3DL1 (killer cell immunoglobulin like receptor, three Ig domains and long cytoplasmic tail 1)
- KIR3DL2 (killer cell immunoglobulin like receptor, three Ig domains and long cytoplasmic tail 2)
- KIR3DL3 (killer cell immunoglobulin like receptor, three Ig domains and long cytoplasmic tail 3)
- KIR3DS1 (killer cell immunoglobulin like receptor, three Ig domains and short cytoplasmic tail 1)
- KLRC1 (killer cell lectin like receptor C1)
- KLRC4 (killer cell lectin like receptor C4)
- KLRD1 (killer cell lectin like receptor D1)
- KLRK1 (killer cell lectin like receptor K1)
- LTA (lymphotoxin alpha)
- MBL2 (mannose binding lectin 2)
- MX1 (MX dynamin like GTPase 1)
- OAS1 (2'-5'-oligoadenylate synthetase 1)
- OAS2 (2'-5'-oligoadenylate synthetase 2)
- OAS3 (2'-5'-oligoadenylate synthetase 3)
- OASL (2'-5'-oligoadenylate synthetase like)
- PDCD1 (programmed cell death 1)
- SELE (selectin E)
- TGFB1 (transforming growth factor beta 1)
- TNF (tumor necrosis factor)
- TP53 (tumor protein p53)
- VDR (vitamin D receptor)
